Gene set: DCLK1 human kinase ARCHS4 coexpression
Species: Homo sapiens
Database: Enrichr library ARCHS4 Kinases Coexp
Set type: genes whose expression correlates most with the named gene across public RNA-seq samples
Resource: http://amp.pharm.mssm.edu/archs4

Genes (299):
ABI2, ADAM22, ADAM23, ADCY1, ADGRB2, ADGRL1, ADGRL3, AGAP1, AGAP2, AJAP1, AK5, AKAP11, AKAP6, ANK2, ANK3, APBA1, APBA2, APBB1, APC, APLP1, APP, ARHGAP21, ARHGEF9, ARNT2, ASPNAT,
ASTN1, ATP1A3, ATP2B2, ATP2B3, ATP8A2, ATP9A, ATRNL1, B3GAT1, BASP1, BMERB1, BRSK1, BRSK2, BSN, C11orf87, C14orf132, CACNA2D1, CACNG7, CADM2, CADM3, CADM4, CALM1, CALM3, CALY, CAMK2A, CAMK2B,
CAMK2N1, CAMSAP2, CAMTA1, CDK5R1, CDK5R2, CELF3, CEND1, CHD5, CHL1, CHN1, CLCN4, CLIP2, CLIP3, CLSTN1, CLSTN3, CLVS2, CNKSR2, CNTN1, CORO2B, CPLX1, CPNE6, CSRNP3, CTNNA2, CTNND2, DCLK2,
DIRAS1, DIRAS2, DLG2, DLG4, DLGAP1, DNAJC6, DNM1, DNM3, DOCK3, DPYSL3, DRP2, DTNA, DUSP8, DYNC1I1, DYNC1LI2, DYNLL2, ELAVL3, ELMOD1, ENC1, ENO2, EPB41L1, EPB41L3, FAIM2, FAM131B, FAM168A,
FAM219A, FEZ1, FRMPD4, FRRS1L, FUT9, GABBR1, GABBR2, GABRA1, GABRA4, GALNT17, GDI1, GNAO1, GNG2, GRIA1, GRIA2, GRIN1, GRIN2A, GRIN2B, GRM5, HPCAL4, HSPA12A, IDS, INA, INPP5F, ITSN1,
JPH3, JPH4, KALRN, KBTBD11, KCNA1, KCNA2, KCNC2, KCNH1, KCNJ4, KCNJ9, KCNQ2, KCNS2, KIAA0513, KIAA1549L, KIDINS220, KIF1A, KIF21A, KIF3A, KIF3C, KIF5A, KIF5C, KLC1, LHFPL4, LMTK3, LONRF2,
LRRC7, MAP1A, MAP2, MAPK8IP1, MAPK8IP2, MAPRE3, MAPT, MPPED1, MTURN, MYO5A, MYT1L, NACAD, NAP1L2, NAPB, NCAM1, NCDN, NCS1, NDFIP1, NDRG4, NEFL, NFASC, NMNAT2, NOS1AP, NPAS3, NPTXR,
NRXN2, NSG2, NTM, NTRK2, NTRK3, NYAP1, OLFM1, OPCML, PAFAH1B1, PAK3, PALM, PCDH10, PCDHGB6, PCDHGC5, PCLO, PDZD4, PEG10, PEX5L, PGBD5, PGM2L1, PHF24, PHYHIP, PIP4K2B, PLCB1, PLXNA4,
PNMA2, PNMA8A, PNMA8B, POU3F3, PPFIA2, PPFIA4, PPM1L, PPP2R2B, PPP2R2C, PREPL, PRKAR1B, PRKCE, PRRT2, PSD, PSD3, PTN, PTPRD, PTPRS, QKI, RAB3A, RAB3C, RAB6B, RAP2A, RBFOX1, RIMS3,
RP3-403A15.5, RPH3A, RTN1, RTN3, RTN4, RUFY3, RUNDC3A, SCAMP5, SCD5, SCN1A, SCN2A, SCN3B, SCN8A, SEPTIN3, SEPTIN5, SERINC1, SEZ6L2, SGIP1, SHC3, SLC12A5, SLC17A7, SLC1A2, SLC22A17, SLC6A17, SLC8A2,
SLITRK1, SMIM10L2A, SNAP25, SNAP91, SNPH, SPARCL1, SPOCK1, SPTAN1, SPTBN4, SRCIN1, STMN3, STMN4, STOX2, STX1B, STXBP1, SULT4A1, SV2A, SV2B, SYN1, SYN2, SYNGR1, SYP, SYT1, SYT11, SYT16,
THRA, TMEFF1, TMEM130, TMEM151B, TMEM178B, TMEM59L, TMOD2, TNIK, TPPP, TRIM2, TRIM67, TRIM9, TSPYL4, TTBK1, TTLL7, TUBB2B, TUBB4A, UCHL1, UNC13A, VAMP2, VSNL1, YWHAG, YWHAH, ZIC1
